microRNA set: glutamate catabolic process (GO:0006538)
Species: Mus musculus
Database: miEAA, GO Annotations indirect mature

microRNAs (4):
mmu-let-7b-5p mmu-miR-15a-5p mmu-miR-340-5p mmu-miR-758-3p
